Transcription factor: FOXC1 (forkhead box C1)
Species: Homo sapiens
Database: ChEA3 tissue library, adipose
Content: genes co-expressed with the factor in samples of this tissue

Co-expressed genes (300):
AC108938.5, TMEM102, MYADML2, SPNS1, BAHD1, IGFBP7, TMEM200C, CNIH2, MKRN3, TMEM191B, RP11-1223D19.1, PYY2, RP11-89K11.1, NBDY, ATE1OSP, FBXL22, GPR158, H1-12P, NAA60, BPI, GLUD1P3, FAM86FP, GPR162, CERS2, C20orf204,
OR7E14P, ALPP, GCSHP3, RAET1G, CCDC183, AC027682.1, RAB3A, PPP1R9B, NPPA, CCDC181, FAM187A, RP11-204M4.2, UGT2B7, AC138028.1, LRRC74BNL, RP11-456N14.6, RP11-425L10.1, ANKFN1, STRIP1, PDPK1, CCDC150P1, AKR1C8, SMURF2P1, NEURL4, RTP1,
MRPS31P4, CTXN2, ADAMTS17, RP11-727A23.1, CDX1, RP11-55J15.2, ZNRF2P2, RP11-1223D19.2, RP11-65B7.2, KCNK4, ACMSD, NRN1L, RPS21P4, RP11-795F19.5, AP000304.12, RBM4B, MIPEPP3, PDE4DIPP4, BEND3P3, APOA1, AC000095.12, CTD-2666L21.1, ZBTB45P1, RP11-17M15.2, TCP10L,
CHRNA5, SYT16, EEF1DP2, FSTL5, PGBD4P3, UPK1A, ZBTB45, KDM8, GLUD1P2, E2F4, CA7, ZNF883, ABHD16A, FIGNL2, UBE2L2, FAM91A3P, RP11-330M2.4, RP11-96L14.7, CCL27, HNRNPA1P7, MRPL42P4, SMIM2, KRTAP5-2, RP11-262H14.11, CDIPTOSP,
RPSAP41, VMA12, RP11-697N18.3, RP11-104G3.2, RFPL1, AC007272.3, RP11-404P21.9, CCDC192, AC144568.4, AC009120.3, DEFB109D, KCNJ4, ZCCHC18, CTD-2313N18.7, LINC00674, CPSF1P1, RP11-885B4.2, SEPTIN14P19, MRPL35P3, ANOS2P, RP11-382B18.5, RHOBTB2, GRM5, RP11-123K3.4, HCG22,
ALPI, RP11-343C2.7, RP11-77K12.5, CD99P1, AC092835.2, RP11-340E6.1, NDP, CCDC196, CERS6, GLUD1P6, ARSLP1, RIOX1, RP11-403I13.4, RP11-50E11.2, GIMD1, XX-FW81066F1.2, APOA4, AC005779.2, AC007389.1, PFN1P3, CPLX3, RP11-741G21.1, ZCCHC12, RP4-614O4.11, UBE2Q2P6,
CEACAM20, CYP4A26P, IGKJ2, FAM86HP, PYY, ENPP7P4, CARHSP1, PPP1R2P1, C3orf85, RP3-465N24.5, UGT2B17, DPPA2P4, FAM25A, RP11-15B24.3, TSSK2, TRIM26BP, DEFB109B, CYP4A27P, GPR79P, RP11-848G14.2, RAB40AL, SRP54-AS1, SVIL2P, WASHC2FP, RP11-433C9.3,
RP11-84A14.6, CALML3, ZNF705A, DDN, YTHDF3, RP11-193F5.4, CTD-2207L17.1, SMIM10L2B, LRRC7, FOXD3, INHCAP, SPINK7, RP11-303G3.6, LGALS9DP, RP11-815J4.6, SALL2, RP11-763B22.3, DUXAP8, BRINP3, CATSPERZ, RP11-586K12.13, RAB28P5, SLC25A24P1, CACNA1H, R3HDML,
RP11-145E5.5, RPL23AP53, PFN1P8, RP11-454P7.3, FAM3D, OR52H2P, SNX18P26, AP005242.1, HSFY2, CLVS2, ENPP7P1, RP11-241F15.7, SI, RP3-454G6.2, ENPP7P3, CTD-2285G11.1, FAM238A, CEP164P1, AC007228.8, SERTM2, RP11-403I13.9, AF001550.9, SPTLC1P1, ZNF718, RP11-6B6.3,
RP11-613H2.1, ARMH4, RP11-453E17.3, CTC-295J13.3, RNY4P13, PARP4P3, RP11-81A22.5, PPP1R2, SLC39A12, RP11-672F9.1, RP3-391O22.3, RP11-553K23.2, RPL23AP11, KRT18P60, IFITM4P, ANKRD18CP, PFN1P4, KRT18P12, RP11-343C2.9, CHRM1, RP11-475I24.9, FAM25BP, TMEM61, RP13-210D15.9, RPL13P6,
NUPR2, RP3-511B24.5, RP11-157L3.6, SYT13, DEFB109A, COX7BP2, HMGN2P38, TMEM238L, DASS-23B5.1, BMS1P17, RP11-119D9.4, RP11-407P15.1, RSU1P2, AC055876.1, RP5-937E21.8, IDSP1, ZNF705EP, PFN1P6, RP11-402G3.5, NBPF5P, RPS10P14, SIGLEC22P, RP11-474N8.9, SERPINA15P, HMGN2P27,
C3orf86P, LCT, RP1-37E16.12, RPL7P42, AC016582.2, ACSM5P1, GJA9, LINC03124, ANKRD62P1, RP11-605P22.1, AC025263.3, SERTAD4BP, ZP3RP, CSPG4P5, AC023908.1, ALX3, RP4-533D7.3, OR6F1, CH17-13I23.3, LYPD8, HNRNPA1P57, PTP4A1P6, GLYCAM1, TRGV1, RP11-23J9.6
